Organism: Drosophila melanogaster
Source: Alliance of Genome Resources disease annotations
Evidence codes: IEA electronic annotation

Associated genes (1):
- Polr1C (RNA polymerase I and III subunit C): implicated via orthology, IEA based on POLR1C (Hsa)

Disease: Treacher Collins syndrome 3
A Treacher Collins syndrome that has material basis in compound heterozygous mutation in the POLR1C gene on chromosome 6p21.
Identifier: DOID:0080791
Synonyms: Mandibulofacial Dysostosis, Treacher Collins Type, Autosomal Recessive; TCS3
Parent terms: is a autosomal recessive disease; is a Treacher Collins syndrome
